Transcription factor: Tcf12 (transcription factor 12) (part 1 of 8)
Species: Mus musculus
Database: UniBind robust binding sites
Method: ChIP-seq peaks with a well-placed motif match, within 1000 bases of a transcription start site; from most of the collection's experiments

Genes with a site, most supported first (22584):
Atp6v1h, ENSMUSG00000097797, Tram1, Phf3, Dst, Uggt1, Arid5a, Sema4c, ENSMUSG00000087589, Mrpl30, Mitd1, Tbc1d8, ENSMUSG00000041878, Tgfbrap1, Mob4, Plcl1, Mettl21a, Gm28982, Plekhm3, Pnkd, Gm29358, Cnppd1, Retreg2, Gm28294, Trip12,
Fbxo36, Dgkd, Arl4c, Lrrfip1, Ilkap, Hes6, Dusp28, Dbi, 3110009E18Rik, Actr3, Mcm6, Dennd1b, Gm37045, Uchl5, Ro60, Gm29170, Tor1aip1, Soat1, Tor3a, Cop1, ENSMUSG00000102363, Usf1, Cep170, Cnih4, Enah,
Srp9, ENSMUSG00000102234, Capn2, Disp1, Rrp15, ENSMUSG00000097784, Zbtb2, Stxbp5, ENSMUSG00000112146, Stx11, Aig1, Txlnb, Stx7, Echdc1, ENSMUSG00000110830, Tspyl4, Mical1, Cd164, ENSMUSG00000090708, Ostm1, Pdss2, Psap, Vsir, Ccar1, Jmjd1c,
Ado, Rhobtb1, A930033H14Rik, Cdk1, Ccdc6, Chchd10, Slc19a1, Pttg1ip, Trappc10, Agpat3, Cirbp, Mex3d, Mbd3, ENSMUSG00000104429, Mknk2, Gadd45b, Gm16104, Chst11, Nr2c1, Llph, Rassf3, Tsfm, ENSMUSG00000040195, Naca, Spryd4,
Esyt1, Gm29585, Limk2, Tcn2, Znrf3, Xbp1, Tmed4, H2az2, Snora9, Snhg15, Sertad2, Rtn4, Sptbn1, Gm8098, Mgat4b, Rufy1, Clk4, Msantd5l, Mir7671, Cdc42se2, Gm2a, G3bp1, Larp1, Rnf187, Snap47,
Jmjd4, Mprip, Rai1, Specc1, Stx8, Cfap52, Borcs6, ENSMUSG00000072809, Chrnb1, Rpa1, Smyd4, Nxn, Coro6, Myo18a, Bltp2, Synrg, Med13, Tubd1, Rps6kb1, Nme1, Nme1-nme2, B230206L02Rik, Ankrd40, Rsad1, Fam117a,
Gm11521, Sp2, Gm11532, Arhgap23, Psmd3, ENSMUSG00000085955, Rara, Acly, Rab5c, Stat5a, Dusp3, Cfap97d1, Tmem101, Ubtf, Hexim1, Spata32, Kansl1, Prr29, Polg2, Bptf, Arsg, Prkar1a, Vcf1, Btbd17, Hid1,
Jpt1, Sumo2, Grb2, Galk1, Srsf2, Mfsd11, Septin9, Birc5, Pgs1, Gaa, Mir1932, Endov, Chmp6, Faap100, Slc25a10, ENSMUSG00000086929, Myadml2, Myadml2os, Asxl2, 1110002L01Rik, Dnmt3a, Ncoa1, Odc1, Adi1, Etv1,
Hectd1, Ppp2r3c, Prorp, Gm527, Fkbp3, 9330151L19Rik, Gm49383, ENSMUSG00000099250, ENSMUSG00000105145, ENSMUSG00000105398, Map4k5, Mnat1, Hif1a, Sgpp1, Fut8, Sipa1l1, Fos, Tgfb3, Gm48008, Irf2bpl, Slirp, ENSMUSG00000079036, Ptpn21, Kcnk13, Syne3,
Hsp90aa1, Atp5mj, Ncapg2, D430020J02Rik, Pfkp, Trim27, ENSMUSG00000082396, Zkscan8, H4c9, Gm48356, H1f2, Wrnip1, Tubb2b, Smim13, ENSMUSG00000100071, Hivep1, Sirt5, Nol7, Fam193b, Zfp367, Gm47513, Tent4a, Cep72, Polr3g, Mblac2,
ENSMUSG00000089940, Homer1, Gfm2, Nsa2, Tnpo1, Ccnb1, Pik3r1, Mast4, Trappc13, Trim23, Shld3, Ccno, Kctd6, Top2b, Nid2, Mrps16, Chchd1, ENSMUSG00000097577, Samd8, Polr3a, Ncoa4, Bmpr1a, Cgrrf1, ENSMUSG00000061510, Ktn1,
Tep1, Gm26782, Zfp219, Chd8, Gm43766, Ipo4, Cpap, Zmym2, Fgf9, Fdft1, Pinx1, Ccdc25, Dpysl2, Gm5464, Rb1, Ggact, 4930594M22Rik, Tmtc4, Ttc33, ENSMUSG00000087532, Cpq, Laptm4b, Cox6c, Ywhaz, Klf10,
Azin1, Gm49077, Slc25a32, Dcaf13, Atad2, Tmem65, Trib1, Cyrib, ENSMUSG00000091412, ENSMUSG00000116289, ENSMUSG00000099958, Ptp4a3, Them6, Zc3h3, Sack1h, Scrib, Plec, Grina, Dgat1, Zftraf1, Commd5, Zfp647, Rbfox2, Myh9, Txn2,
Mfng, ENSMUSG00000084864, Pdxp, H1f0, Gm49544, Syngr1, Rbx1, Tef, Gm17597, Ccdc134, Cenpm, Pacsin2, Prr5, 5031439G07Rik, Creld2, Alg12, Plxnb2, Rabl2, Yaf2, Zcrb1, Pphln1, Prickle1, Ano6, Rapgef3, Senp1,
ENSMUSG00000097150, Asb8, Arf3, Tuba1b, Larp4, ENSMUSG00000100084, Dip2b, Zfp740, Atp5mc2, Mir688, Cbx5, Coro7, Mettl22, Carhsp1, Dexi, Snn, Zc3h7a, Gspt1, Mir1945, Mzt2, Gm49595, Tmem191, Crkl, Gm16618, Alg3,
Eef1akmt4, Eef1ece2, Psmd2, Gm26569, Tfrc, Tnk2, Lmln, Itgb5, Sec22a, Dtx3l, Gsk3b, Timmdc1, Igsf11, Alcam, Tfg, App, Cfap298, ENSMUSG00000116607, Cryzl1, Rcan1, Runx1, Synj2, Wtap, Wdr27, 1600012H06Rik,
Psmb1, Tbp, Zfp54, Zfp51, Gm49691, Zfp13, Pkd1, Tsc2, Nthl1, Nherf2, Ndufb10, Telo2, Stub1, Arhgdig, Dusp1, Gm17382, BC004004, Gm26885, Pknox1, ENSMUSG00000093323, Cd2ap, Slc29a1, Mrps18a, Gtpbp2, Ccnd3,
Tfeb, Plin3, Ptprs, Vmac, Ndufa11, Vapa, Ralbp1, Twsg1, Ypel5, Ltbp1, Fam98a, Gm17315, Cdc42ep3, Sos1, Plekhh2, Ttc7, 4833418N02Rik, Foxn2, ENSMUSG00000063087, Kif5b, ENSMUSG00000117519, Rab18, Rmc1, Mapre2, Galnt1,
Ammecr1l, Wdr33, Apc, Cystm1, Fem1c, Dmxl1, Slc12a2, Rps14, Camk2a, Tcf4, Smad7, Ark2n, ENSMUSG00000056682, Zfp407, Socs6, Mrpl21, Ighmbp2, Cpt1a, Pcx, Sipa1, Malat1, Cdc42ep2, Mrpl49, Fau, Vps51,
Rasgrp2, Prdx5, Trmt112, Ppp1r14b, Fkbp2, Stip1, Rcor2, Rtn3, Taf6l, Patl1, Tle4, Cemip2, Tjp2, Zng1, Ak3, Jak2, Ric1, A930007I19Rik, Exoc6, Pdlim1, Got1, Kazald1, ENSMUSG00000100417, Fbxl15, Taf5,
Gsto2, Mxi1, ENSMUSG00000097636, Gpam, ENSMUSG00000118099, Dclre1a, Nhlrc2, Ablim1, Cacul1, ENSMUSG00000092655, Frmd4a, Dnajc1, Commd3, Arhgap21, Pnpla7, Gm53031, Anapc2, Ssna1, Uap1l1, Abca2, Edf1, Surf6, Slc2a6, Ralgds, Tsc1,
Spaca9, Med27, Cercam, Miga2, Ptpa, Usp20, Gpr107, D330023K18Rik, Ass1, Abl1, Ciz1, Fpgs, Lrsam1, Rpl12, Gsn, Dab2ip, Morn5, Ndufa8, Zeb2, Wipf1, Rbm45, Itprid2, Acp2, ENSMUSG00000086206, Dgkz,
Mapk8ip1, Abtb2, Hipk3, Ryr3, Fam98b, Disp2, Rmdn3, Mfap1b, Wdr76, Galk2, Trpm7, Mtln, Bcl2l11, Spef1, Cdc25b, Crls1, Gm14104, Kif16b, Kif16bos, Dstn, Kiz, Gzf1, Cst3, Fkbp1a, ENSMUSG00000087433,
Fam110a, Trib3, Zfp341, ENSMUSG00000097602, Tgif2, 5730471H19Rik, Src, Bpi, Zhx3, Ttpal, Pcif1, Zmynd8, Snai1, Gm14321, Zfp217, Gnas, Lsm14b, Rtel1, Tpd52l2, Zbtb10, Fabp5, Pde7a, Ect2, 1700125G22Rik, Anxa5,
1810062G17Rik, Mir7009, Hspa4l, Jade1, Naa15, Maml3, Wwtr1, Siah2, 4930593A02Rik, Tiparp, 4931440P22Rik, Shox2, Rsrc1, Rapgef2, Tlr2, Tmem131l, Hdgf, Ubqln4, Lamtor2, Arhgef2, Rusc1, Zbtb7b, Il6ra, Gm42809, Jtb,
Sema6c, Cdc42se1, Mllt11, H4c14, Txnip, Gphr, Gja5, Pde4dip, Inka2, Gm12524, Sars1, Wdr47, Sec24d, Ank2, Gar1, Sec24b, Lef1, Ube2d3, 4930539J05Rik, Gbp3, Lmo4, Sh3glb1, Ssx2ip, Ttll7, Plekhf2,
Trp53inp1, Wwp1, Rragd, Dnajb5, Stoml2, Hint2, Gne, Pakap, Txn1, Rgs3, Whrn, Kdm4c, ENSMUSG00000085482, Plin2, Caap1, Scp2, Cc2d1b, Gm12743, Rnf11, 9630013D21Rik, Spata6, Mob3c, Nsun4, Urod, Hectd3,
Kif2c, Nfyc, Macf1, Mtf1, Map7d1, Zmym4, Ahdc1, Hmgn2, Sh3bgrl3, Clic4, Rcan3, Rap1gap, Rap1gapos, Pink1, ENSMUSG00000098364, Otud3, Aldh4a1, Fblim1, Ddi2, Phf13, Klhl21, Gm9768, Nol9, Tas1r1, Plekhg5,
Icmt, Vwa1, Dvl1, Gm16008, Akap9, Phtf2, Tmem60, ENSMUSG00000106269, Abcb8, Fastk, Agap3, ENSMUSG00000104190, Abcf2, Paxip1, Gm26608, Insig1, Ost4, Maea, Fgfr3, Nsd2, Sorcs2, Tbc1d14, D5Ertd579e, Wfs1, Gm43020,
Smim20, Rbpj, Arap2, Tbc1d1, Atp10d, Tmem165, Clock, Gm7467, Uso1, Scarb2, Septin11, Gm43173, Ccng2, Bmp2k, Gm9484, ENSMUSG00000045238, Hnrnpdl, Arhgap24, Lrrc8b, Lrrc8c, Tmem175, Gak, Pgam5, Sart3, Iscu,
Tchp, 2210016L21Rik, Dynll1, ENSMUSG00000086368, Triap1, Gatc, ENSMUSG00000107353, ENSMUSG00000081282, Drc10, Tpcn1, Orai1, ENSMUSG00000106555, Tmem120b, Rhof, Diablo, Denr, Ogfod2, ENSMUSG00000085433, Cdk2ap1, Nupr2, Gusb, Castor2, Gm15627, Limk1, Tbl2,
Polr2j, A430033K04Rik, Snx8, Rnf6, Usp12, ENSMUSG00000104845, Lnx2, Polr1d, Pan3, Hmgb1, Tmem106b, Tmem168, Ing3, ENSMUSG00000043340, Gm42547, Tspan33, Lncpint, Exoc4, Akr1b1, Akr1b10, Agbl3, Cyren, Ssbp1, Zfp746, Zfp862-ps,
Pals2, Osbpl3, Hoxa10, Hibadh, Pde1c, Herc6, Abcg2, Herc3, Tet3, B230319C09Rik, Pcyox1, Snrnp27, Sec61a1, Gm44430, Iqsec1, Hdac11, Arl6ip5, Foxp1, Ppp4r2, Tamm41, Tsen2, Mbd4, Ift122, Tmcc1, Chd4,
Mir7045, ENSMUSG00000030337, Cd9, ENSMUSG00000101162, Rad51ap1, Ferry3, 2310001H17Rik, Gpr19, 2810454H06Rik, Ssc5d, Zfp667, Trim28, Bicra, Napa, Eml2, ENSMUSG00000084974, Numbl, Ltbp4, Sertad1, Prx, 2310022A10Rik, Supt5, Capns1, 1700020L13Rik, Wdr62,
Kmt2b, Mir3569, Gramd1a, Gpi1, Gm30684, Plekhf1, Gm33989, Ctu1, ENSMUSG00000108783, Ptov1, Pih1d1, Aldh16a1, Trpm4, Ruvbl2, Bcat2, ENSMUSG00000110357, Mamstr, Sergef, Gm2788, Klf13, Asb7, Lins1, Pgpep1l, Akap13, Abhd2,
Kif7, Ap3s2, ENSMUSG00000097699, Stard5, Gm16638, Picalm, 2310010J17Rik, Pcf11, Tsku, Emsy, Dgat2, Chrdl2, Mrpl48, Atg16l2, Lamtor1, Tomt, Eef2k, Il4ra, Aldoa, Pagr1a, Pagr1b, Mylpf, Bcl7c, Mir762, Prss36,
Zfp696, Wdr11, Pgghg, Rassf7, Mir210, Tmem80, Deaf1, Tspan4, Kcnq1ot1, Mrgpre, Insr, Mcoln1, Lig4, Ing1, Ankrd10, Mir7238, Cul4a, Slc9d1, Dcun1d2, Champ1, Vps36, Mrps31, Gm45453, Nsd3, Rab11fip1,
Lrp2bp, Ankrd37, Mfap3l, ENSMUSG00000109930, Clcn3, ENSMUSG00000045746, Armc6, Sugp2, Kxd1, Ssbp4, Pgpep1, Arrdc2, Myo9b, Haus8, Hmox1, Otud4, Gm45823, Dnajb1, Calr, ENSMUSG00000087685, Junb, Fbxw9, A230103J11Rik, Adcy7, Chd9,
Mt2, Gm45774, Herpud1, Gm15890, Got2, Cklf, Ca7, Slc9a5, Nutf2, ENSMUSG00000110586, Pla2g15, Pdf, Nob1, Zfp821, Bcar1, Atmin, Mlycd, Hsdl1, Dnaaf1, Gse1, 1700016A09Rik, Cox4i1, Emc8, Gm27021, Map1lc3b,
Zfpm1, Mvd, Snai3, Acsf3, Gm39271, Dbndd1, Trim67, ENSMUSG00000110498, Gm45746, Tmem123, Endod1, Med17, Chordc1, Yipf2, Timm29, Tirap, Slc37a2, Gm48081, Gramd1b, Hyou1, ENSMUSG00000111088, Bcl9l, Gm47205, Tmem25, Gm48702,
Usp28, Zc3h12c, Scaper, Gm7435, Pstpip1, Neil1, Csk, Pkm, Aagab, Iqch, Dapk2, Tpm1, Rora, Bnip2, Ccpg1, Pierce2, Gnb5, Tmod3, Sack1b, Myo6, Ibtk, ENSMUSG00000103715, Cep70, Gm38327, Ptpn23,
Nbeal2, Glb1, Tmppe, Cmtm7, Gpd1l, Tgfbr2, Scn5a, Csrnp1, Eif1b, D830035M03Rik, Sec22c, Zbtb47, ENSMUSG00000097820, Mid1ip1, Atp6ap2, Sh3bgrl, Cstf2, Cenpi, Slc25a53, Acsl4, Mrpl15, ENSMUSG00000102706, Pcmtd1, Mybl1, Sgk3,
Cspp1, Arfgef1, Sulf1, Terf1, Stau2, Tmem70, Jph1, Kcnq5, Smap1, Sdhaf4, ENSMUSG00000102495, Prim2, 1700001G17Rik, Bag2, Zfp451, Bend6, Imp4, Vma22, Arhgef4, Fam168b, Plekhb2, Cnnm4, Cnnm3, Tmem131, Mgat4a,
Aff3, Rnf149, Mrps9, Nck2, Uxs1, Ercc5, Nabp1, Gm31812, Stat1, Gls, Nab1, Nemp2, Akap19, Ormdl1, Pms1, Gm28778, Asnsd1, Gm28551, Asdurf, Gtf3c3, Mars2, Bzw1, Clk1, Cflar, Nbeal1,
Nrp2, Idh1, Lancl1, Vwc2l, Mreg, Igfbp2, Tns1, Rufy4, Prkag3, Cdk5r2, Abcb6, Dnpep, Des, Speg, Gmppa, Obsl1, Inha, Ap1s3, Dock10, Agfg1, ENSMUSG00000093782, Mir5126, Nucleolin, ENSMUSG00000073627, Dis3l2,
Atg16l1, Gm19582, 1700067G17Rik, Gm38312, Erfe, Hdac4, Mterf4, Gm28535, Hdlbp, Thap4, Ing5, Fam174a, St8sia4, Macir, Tnfrsf11a, Bcl2, Kdsr, Tfcp2l1, Ralb, Ptpn4, Steap3, Mgat5, Tmem163, Ccnt2, 2900009J06Rik,
Ubxn4, Cd55, ENSMUSG00000085526, Rassf5, Elk4, Slc60a1, Tmcc2, Rbbp5, 6030442K20Rik, Pik3c2b, Optc, Btg2, Rabif, Lgr6, Gm26642, Elf3, Lmod1, Csrp1, Phlda3, Tmem9, Ascl5, Camsap2, Zfp281, Platr23, ENSMUSG00000097113,
Nr5a2, Cdc73, Glrx2, Tpr, Odr4, Rgl1, Smg7, Shcbp1l, Glul, Tor1aip2, Abl2, ENSMUSG00000049881, Rasal2, Cryzl2, Zbtb37, Gas5, Gm26224, Gm22357, Gm22489, Prdx6, Dnm3, Ccdc181, Mpc2, Dcaf6, Rcsd1,
Gm37856, Pou2f1, Gm26665, Pogk, Mir6347, Dusp12, Gm26620, Adamts4, Usp21, Pfdn2, Nit1, Vangl2, Pex19, Dcaf8, Igsf8, Atp1a2, Fmn2, ENSMUSG00000103367, Hnrnpu, Drc8, Sccpdh, Coq8a, Parp1, Lin9, Ephx1,
Wdr26, Degs1, Aida, Brox, Dusp10, 1700056E22Rik, Rab3gap2, Bpnt1, Spata17, Gpatch2, Rps6kc1, Nenf, Pacc1, Ints7, Dtl, Slc30a1, 1700034H15Rik, ENSMUSG00000097416, Rcor3, Sertad4, Gm15867, Utp25, Irf6, G0s2, Plxna2,
Lrp11, Pcmt1, Shprh, Cited2, Gm20655, Abracl, Reps1, Nhsl1, Arfgef3, Gm32926, Tnfaip3, Ahi1, Myb, Sgk1, E030030I06Rik, ENSMUSG00000112803, Gm9767, Tmem200a, L3mbtl3, ENSMUSG00000111950, Arhgap18, Rnf146, Gm30698, Hint3, Ncoa7,
Tpd52l1, Tspyl1, Nt5dc1, Hdac2, Slc16a10, Gtf3c6, Gm47473, Cep57l1, Sesn1, Mtres1, Crybg1, Prdm1, Gm47392, Prep, Hace1, Nus1, Cep85l, Gm47641, Asf1a, Mcm9, Tbc1d32, Serinc1, Ranbp2, Mcu, ENSMUSG00000071280,
Eif4ebp2, Neurog3, Ddx50, Stox1, Slc25a16, Dna2, Rufy2, Hnrnph3, Pbld2, Sirt1, Rtkn2, Ank3, Gnaz, Bcr, Specc1l, Adora2a, Snrpd3, Gucd1, Ddt, Gstt2, Mif, Mmp11, Prmt2, Pcnt, Aire,
ENSMUSG00000112641, Mier2, Cdc34, Bsg, Polrmt, Gm48495, Kiss1r, R3hdm4, Cnn2, Sbno2, Cbarp, Rps15, Csnk1g2, Mob3a, Izumo4, Lmnb2, Gng7, Thop1, Map2k2, Pias4, Eef2, Nfic, Ncln, Tle5, Tle6,
ENSMUSG00000112110, Zfp938, Uqcc6, Hcfc2, Txnrd1, Washc4, Abtb3, Gm16271, Gnptab, Chpt1, Arl1, Gm4925, Mir7688, Usp44, Gm16155, Tmcc3, Cradd, Gm48427, Gm33782, Btg1, Dusp6, Kitl, Acss3, Nav3, Osbpl8,
Phlda1, Atxn7l3b, ENSMUSG00000097185, Tph2, Tbc1d15, Cnot2, Gm31593, Rab3ip, ENSMUSG00000112627, Cpsf6, Mdm2, Lemd3, Wif1, Kics2, Ppm1h, Mir8104, Mirlet7i, ENSMUSG00000112237, Usp15, ENSMUSG00000099088, Gm4129, Atp23, Gm30539, Ctdsp2, R3hdm2,
Lrp1, Prim1, Baz2a, Coq10a, Rnf41, Myl6b, Suox, Rab5b, Cdk2, Dnajc14, Ormdl2, Sarnp, Cd63, Gm31793, Rnf185, 8430429K09Rik, Selenom, Smtn, Tbc1d10a, Nipsnap1, Thoc5, Ap1b1, Rasl10a, Kremen1, Ccdc117,
Urgcp, Polm, Nudcd3, A730071L15Rik, Zmiz2, Tns3, Vwc2, Cep68, Lgalsl, Vps54, Ugp2, B3gnt2, Cct4, Fam161a, Ahsa2, 1700030C12Rik, Gm47279, Sanbr, Rel, Vrk2, ENSMUSG00000068314, Ppp4r3b, ENSMUSG00000086725, Asb3, Nsg2,
Rhbdf1, Stk10, Fbxw11, Npm1, Mat2b, Pwwp2a, Rnf145, Lsm11, Cyfip2, Rack1, Gm25296, Ifi47, ENSMUSG00000082116, Sqstm1, Gm26542, Maml1, Hnrnph1, Grm6, Hnrnpab, Xtbd1, Zcchc10, Aff4, Septin8, Carinh, Acsl6,
Tnip1, Anxa6, Ccdc69, Sparc, Sap30l, Zfp692, 2810021J22Rik, Zfp39, ENSMUSG00000086063, 4930412M03Rik, Gid4, Atpaf2, Llgl1, Flii, Shmt1, Dhrs7b, Tmem11, Natd1, Aldh3a2, Adora2b, Trpv2, Snord49b, Snord49a, 2410006H16Rik, Tvp23b,
Arhgap44, Ndel1, Kcnab3, Atp1b2, Eif4a1, Zbtb4, Phf23, Med11, Psmb6, Pld2, ENSMUSG00000072768, Mink1, Slc25a11, Rnf167, Zfp3, Rpain, Nup88, Pimreg, Txndc17, 4933427D14Rik, Gm57849, Haspin, Tax1bp3, Emc6, Ctns,
Shpk, Cluh, Hic1, 1700016P03Rik, Wdr81, Mir3971, Ywhae, Abr, Ssh2, Trp53i13, Phf12, Fam222b, Unc119, Sarm1, Tmem97, Ksr1, Cdk5r1, Tmem98, Rad51d, Dusp14, Znhit3, Brip1, Brip1os, Rnft1, Gdpd1,
Gm11479, Ppm1e, Mtmr4, Mks1, Vezf1, ENSMUSG00000018378, ENSMUSG00000108634, Coil, Trim25, Dgke, Mmd, Cacna1g, Ppp1r9b, Itga3, Slc35b1, Gm29477, Phospho1, Atp5mc1, Snx11, Nfe2l1, Cdk5rap3, D030028A08Rik, Scrn2, Kpnb1, Mrpl45,
Srcin1, Epop, Cwc25, Lasp1, Cacnb1, Fbxl20, Ormdl3, Nr1d1, Gjd3, Smarce1, Krt10, Krtap1-4, Krtap4-2, Krtap4-25, Krtap4-6, Krtap9-5, Hap1, Odad4, Cnp, Nkiras2, Tubg2, Ezh1, Psme3, Gm11618, Rnd2,
Etv4, Lsm12, G6pc3, ENSMUSG00000086283, Nsf, Dcaf7, Smurf2, ENSMUSG00000099125, 1810010H24Rik, Pitpnc1, Prkca, Axin2, Rgs9, Gna13, Gm11696, Slc16a6, Wipi1, Cog1, Cdc42ep4, Kif19a, Nat9, Slc38a12, Fads6, Nt5c, Nup85,
Gga3, Mrps7, Slc25a19, Tmem94, Llgl2, Smim5, Unc13d, Wbp2, ENSMUSG00000064588, Rhbdf2, Tmc8, Syngr2, ENSMUSG00000085434, Cyth1, Cbx8, A930037H05Rik, Baiap2, Gm11767, Gm11770, Hgs, Arl16, Pycr1, ENSMUSG00000053613, Gps1, Rfng,
Slc16a3, Fn3k, Metrnl, Rab10os, Rab10, Gm31938, Itsn2, Gm3625, Ubxn2a, Atad2b, Hs1bp3, ENSMUSG00000042976, Nbas, Lratd1, Lpin1, Gm36495, Rock2, Slc66a3, Hpcal1, Cpsf3, ENSMUSG00000062352, Iah1, Rrm2, Kidins220, ENSMUSG00000113774,
Pxdn, Dld, Dus4l, Cog5, Prkar2b, Nampt, Sypl1, 4933406C10Rik, Atxn7l1, F730043M19Rik, Tspan13, ENSMUSG00000114166, Strn3, Ap4s1, Dtd2, ENSMUSG00000064663, Npas3, Egln3, Cfl2, ENSMUSG00000113209, Psma6, Nfkbia, Ralgapa1, ENSMUSG00000046747, ENSMUSG00000092949,
Gemin2, Pnn, Klhdc1, Arf6, ENSMUSG00000052673, Vcpkmt, Atl1, Sav1, Frmd6, ENSMUSG00000113900, Gpr135, Jkamp, L3hypdh, Dhrs7, Ppm1a, Trmt5, Slc38a6, Prkch, Zbtb25, Zbtb1, Fntb, Churc1, ENSMUSG00000112150, Tmem229b, Plekhh1,
Zfyve26, Gm30025, Erh, Slc39a9, Pcnx1, Dpf3, Mideas, Zfp410, Gm47484, Entpd5, Bbof1, Ltbp2, Acyp1, Ttll5, Erg28, Esrrb, Angel1, Gstz1, Pomt2, Tmed8, Samd15, Sptlc2, Sel1l, Kcnk10, Zc3h14,
Eml5, Gm10433, Gpr68, Ccdc88c, Fbln5, Trip11, ENSMUSG00000093579, Atxn3, Cpsf2, Ndufb1, Rin3, Gm20604, Ddx24, Gm47650, Setd3, Ccnk, Ccdc85c, Ppp2r5c, Gm19605, Tecpr2, Cinp, Tnfaip2, Gm15996, Inf2, Adss1,
Pacs2, Tex22, Crip2, Asb13, Gm35413, Pitrm1, Idi1, Gm48574, Zmynd11, Rala, ENSMUSG00000113528, Elmo1, H4c12, H1f5, Abt1, H3c6, H1f4, Hfe, Ripor2, BC005537, E2f3, Dusp22, A530084C06Rik, Serpinb6a, Gm47157,
Prpf4b, Fars2, Lyrm4, Gm29458, Rreb1, Txndc5, Nedd9, Rnf182, Gm33195, Rbm24, Gm47523, ENSMUSG00000097375, Ninj1, Bicd2, Ippk, Fbxw17, Cks2, Sema4d, Gadd45g, Simc1, Higd2a, Nop16, Cltb, Uimc1, Tmed9,
B230219D22Rik, Pcbd2, Macroh2a1, Idnk, Gm48295, Gkap1, Gm47585, Cdc14b, 1810034E14Rik, Cdk20, ENSMUSG00000113696, Med10, Slc12a7, Gm47469, Cast, Ell2, ENSMUSG00000114125, Rhobtb3, Rfesd, Arrdc3, ENSMUSG00000050334, Gm55122, Tent2, Jmy, F2r,
Iqgap2, Polk, Cert1, Hmgcr, Btf3, Gm9828, Fcho2, Serf1, ENSMUSG00000097022, Gtf2h2, Marveld2, Cdk7, Kdg4, Srek1, Nln, Sgtb, Ppwd1, Cenpk, Adamts6, AI197445, Elovl7, Pde4d, Gpbp1, Mier3, Map3k1,
ENSMUSG00000085204, Slc38a9, Cspg4b, Snx18, Pelo, Isl1, Nnt, ENSMUSG00000116207, Dnase1l3, Fhit, Psmd6, Slc4a7, Oxsm, Ngly1, Thrb, Nr1d2, Rtraf, Synpo2l, Camk2g, Gm30108, Ap3m1, Adk, A430057M04Rik, Comtd1, Lrmda,
Gm32307, Ppif, Anxa11, Dennd6a, Pde12, ENSMUSG00000096052, Mir7672, Il17rd, Arhgef3, Ccdc66, Tkt, Prkcd, Sfmbt1, Stimate, Mustn1, Pbrm1, Gnl3, Nisch, Bap1, Phf7, Capn7, Sh3bp5, Ankrd28, Mapk8, Prxl2a,
Txndc16, Gpr137c, Gnpnat1, Gm49124, Ddhd1, Mir5131, Gch1, Wdhd1, Socs4, Gm49150, Mapk1ip1l, ENSMUSG00000114977, Ap5m1, Exoc5, Naa30, Ttc5, Pip4p1, Gm49086, Tox4, Rab2b, Slc7a7, ENSMUSG00000096030, Lrp10, ENSMUSG00000115767, Haus4,
Acin1, Ppp1r3e, Zfhx2, Thtpa, Carmil3, Rnf31, Psme2, Rabggta, Parp4, Il17d, Lats2, Shisa2, Spata13, Kpna3, Dleu2, ENSMUSG00000097997, ENSMUSG00000098626, Neil2, Mtmr9, Extl3, Ptk2b, Bnip3l, ENSMUSG00000114621, Tnfrsf10b, Rhobtb2,
9930012K11Rik, Pdlim2, Sorbs3, Fhip2b, Fndc3a, Itm2b, Sucla2, Tsc22d1, Dgkh, Pcdh17, Klf12, Lmo7, Mir5130, Kctd12, Slain1, ENSMUSG00000093192, Pou4f1, Obi1, Abcc4, Dock9, Rpl37, Rictor, Nipbl, Lmbrd2, Skp2,
Rai14, Zfr, Zfp622, Gm49300, Ropn1l, Gm49208, Tspyl5, Stk3, Polr2k, Rnf19a, Gm34150, Ankrd46, Gm34529, Zfp706, Ncald, Oxr1, ENSMUSG00000097232, Eif3e, Tnfrsf11b, Deptor, Sntb1, Derl1, 9130401M01Rik, Zhx1, Gm29394,
Myc, ENSMUSG00000098308, Dnaaf11, Phf20l1, Ndrg1, Ptk2, Gm49066, Gpr20, Arc, Ly6e, Top1mt, Mafa, Gsdmd, Eppk1, Gpaa1, Scrt1, Tonsl, Kifc2, Gpt, Arhgap39, Cacng2, ENSMUSG00000092375, Ift27, Gm49694, Triobp,
Galr3, Pla2g6, Cby1, Fam227a, ENSMUSG00000116125, Pdgfb, Mief1, Adsl, Sgsm3, L3mbtl2, Zc3h7b, Aco2, Phf5a, Xrcc6, Desi1, Srebf2, Tnfrsf13c, Septin3, Smdt1, A4galt, Mcat, Tspo, Mir6392, Samm50, Phf21b,
Fbln1, Wnt7b, Cerk, ENSMUSG00000086424, Tafa5, Brd1, Zbed4, Pim3, Dennd6b, Adm2, Slc38a1, Slc38a2, Gm38144, Tmem106c, Pfkm, Kansl2, Tuba1c, Fmnl3, Tmbim6, Gm16537, Cers5, Gm5475, Pou6f1, Gm49492, Fignl2,
Hoxc11, Gm49482, Zfp385a, Naa60, Gm20695, Adcy9, Hmox2, Anks3, Dnaaf8, Glyr1, Ubn1, Ppl, Hapstr1, Tekt5, Prm1, Rmi2, Snx29, Mrtfb, Bfar, Pphln1-ps1, A930007A09Rik, Mpv17l, Cep20, Cebpd, Pkp2,
Ppm1f, Sdf2l1, Rimbp3, Lztr1, P2rx6, Lrrc74b, Zdhhc8, Ranbp1, Trmt2a, Tango2, Arvcf, Gnb1l, Rtl10, Septin5, Hira, Mrpl40, Chrd, Magef1, Vps8, Dgkg, Bcl6, Gm37419, A230028O05Rik, P3h2, Atp13a3,
Xxylt1, Gm46560, Gm536, Pigz, Gm49731, Senp5, Pak2, Nrros, Rubcn, Osbpl11, Zfp148, 1700007L15Rik, Heg1, Parp9, Iqcb1, Eaf2, Cd80, 4932412D23Rik, Zdhhc23, Naa50, Cfap44, Gtpbp8, Abhd10, Cblb, Nfkbiz,
Nxpe3, Tomm70a, Cmss1, Pros1, Zfp654, Cggbp1, Vgll3, Robo2, D16Ertd472e, Jam2, Usp16, Tiam1, Sod1, Scaf4, Mis18a, Synj1, Tmem50b, Son, Mrps6, Slc5a3, Gm49711, Clic6, Hlcs, Ets2, Get1,
C2cd2, Arid1b, Tulp4, Dynlt1c, Rsph3b, Gm49719, Rsph3a, Gm1604a, Prkn, Map3k4, 4732491K20Rik, ENSMUSG00000085705, Afdn, Tcte2, Gm49936, Dact2, Gm34510, Pdcd2, Rgmb, Ppp2r1a, Gm49761, Zfp53, Gm50433, Zfp52, 9330136K24Rik,
ENSMUSG00000098164, Zfp945, Zfp213, Flywch1, Gm16275, ENSMUSG00000117488, Prss30, Atp6v0c, Tbc1d24, Rnps1, D330041H03Rik, Eci1, Tbl3, Hagh, Fahd1, Igfals, Nme3, Mapk8ip3, Unkl, Rhot2, Mrpl28, Ergic1, Atp6v0e, Crebrf, Gm50295,
Itpr3os, Uqcc2, Grm4, Rps10, ENSMUSG00000087387, Gm49804, Taf11, Anks1, Def6, Gm49874, ENSMUSG00000002250, Fkbp5, Mapk14, Brpf3, Gm49864, Cdkn1a, Ppil1, Gm50068, Rnf8, ENSMUSG00000098374, ENSMUSG00000117376, Zfand3, Gm50019, Abcg1, U2af1,
Sik1, Adamts10, Cd320, Tap2, Gm20496, Pbx2, Dxo, Whr1, Zbtb12, Ehmt2, Lsm2, ENSMUSG00000073415, Vars1, D17H6S53E, Gm20522, Ddr1, Tubb5, Mdc1, Ppp1r10, Abcf1, Gnl1, Prr3, Rpp21, Trim26, Gabbr1,
Rcan2, Enpp4, Aars2, Hsp90ab1, F630040K05Rik, Mad2l1bp, Lrrc73, Mir6976, Ptk7, Cul7, Tbcc, Plcl2, Tbc1d5, Sh3gl1, Mir7b, A230051N06Rik, Khsrp, Fbxl17, Rab31, Ankrd12, Ndufv2, Rab12, Gm36201, ENSMUSG00000097282, Tgif1,
Lpin2, Spdyaos, Galnt14, Dpy30, Spast, Rasgrp3, Eif2ak2, Rmdn2, Ppm1b, 1110020A21Rik, Rhoq, Pigf, Cript, Socs5, ENSMUSG00000117414, Gm26612, Nrxn1, Bambi, Svil, Zeb1, ENSMUSG00000103138, Arhgap12, Epc1, Snrpd1, Cables1,
ENSMUSG00000097440, Osbpl1a, Impact, Rnf125, Rnf138, Nol4, ENSMUSG00000086287, Slc39a6, Elp2, Fhod3, ENSMUSG00000054745, Pik3c3, Sap130, Map3k2, Wdr36, Epb41l4a, Fam13b, Cdc23, Fam53c, Hspa9, Snhg4, Prob1, Ube2d2a, Pura, Ankhd1,
Tmco6, Wdr55, Diaph1, Rell2, Fchsd1, Rnf14, Spry4, ENSMUSG00000118257, Arhgap26, Yipf5, Ppp2r2b, Trim36, ENSMUSG00000103616, Pggt1b, Tnfaip8, Snx24, Cep120, Gramd2b, Lmnb1, Gm19500, Smim3, Dctn4, Tcof1, Ppargc1b, Arhgef37,
Txnl1, Fech, Nars1, Nedd4l, Gm50119, Gm36092, Impa2, Tubb6, Prelid3a, Ldlrad4, Poli, Mbd2, Mbd1, Lipg, Dym, Ctif, Zbtb7c, Pstpip2, Nfatc1, Atp9b, Mbp, 4930445N18Rik, ENSMUSG00000117739, Kmt5b, Chka,
Aldh3b1, Pitpnm1, Aip, Rps6kb2, ENSMUSG00000097233, Kdm2a, Top6bl, Cd248, Yif1a, Pacs1, Drap1, AI837181, Ccdc85b, Mus81, ENSMUSG00000117966, Snx32, Ap5b1, Rela, Map3k11, Pcnx3, Gm50315, Gm37376, Pola2, Znhit2, Tm7sf2,
Cdca5, Zfpl1, Ppp2r5b, Pygm, Vegfb, Dnajc4, Naa40, Zfta, Lgals12, Stx5a, Hnrnpul2, Ttc9c, Bscl2, Uqcc3, Eef1g, Incenp, ENSMUSG00000118100, Fads2, ENSMUSG00000064032, Tmem132a, Prpf19, Mrpl16, Dtx4, Cep78, C130060C02Rik,
Gnaq, Gna14, Rfk, D030056L22Rik, Smarca2, Plpp6, Spata6l, Sgms1, Pten, Ankrd1, Pcgf5, Fgfbp3, Marchf5, Cpeb3, Hhex, Gm38345, Slc35g1, Hells, Sorbs1, Ccnj, Pik3ap1, Hoga1, R3hcc1l, Gm47938, Entpd7,
Dnmbp, Erlin1, Slf2, Oga, Slc68a1, Nt5c2, Neurl1a, Sfr1, Add3, Rbm20, Ccdc186, Vwa2, Afap1l2, Trub1, Gfra1, Hspa12a, Eno4, Shtn1, ENSMUSG00000043623, Fam204a, Nanos1, Dennd10, Prdx3, Dclre1c, Cdnf,
Msantd7, Hspa14, Fam107b, Sec61a2, ENSMUSG00000085818, Usp6nl, Celf2, Taf3, ENSMUSG00000103570, Pfkfb3, Cacnb2, Arl5b, Nsun6, Bmi1, Msrb2, Otud1, Etl4, Gm13375, Yme1l1, Mastl, Ehmt1, Arrdc1, Mrpl41, Ndor1, Tmem203,
Sapcd2, Ptgds, Tmem141, Camsap1, Nacc2, Tmem250, Snapc4, Gm13563, Sec16a, 0610009E02Rik, Egfl7, Gm20532, Surf4, Stkld1, Rexo4, Adamtsl2, Brd3, Ak8, Ddx31, Gtf3c4, Ttf1, Setx, Ntng2, 6530402F18Rik, Coq4,
Trub2, Odf2, Gle1, Tbc1d13, Endog, Crat, Cstad, Tor1b, Fnbp1, Fubp3, Gm13427, LOC139307843, Swi5, Golga2, Eeig1, St6galnac6, Sh2d3c, Ralgps1, Mvb12b, Pbx3, Gapvd1, Phf19, ENSMUSG00000081421, Rabgap1, Dennd1a,
ENSMUSG00000108210, Scai, Qtman, Zeb2os, ENSMUSG00000098566, Rif1, Wdsub1, Pla2r1, Gca, Cobll1, ENSMUSG00000086881, Spc25, Phospho2, Cfap210, Ssb, Ubr3, Tlk1, Dcaf17, Mettl8, Itga6, Pdk1, Mtx2, Agps, Zfp385b, Itga4,
Nckap1, Ptprj, Mtch2, Celf1, Psmc3, Gm13778, Ckap5, Ambra1, Mir6999, Ext2, Traf6, Cat, Nat10, Lmo2, A930018P22Rik, Depdc7, Bdnf, Slc12a6, ENSMUSG00000096764, Scg5, Cdin1, Gm13977, Gm13986, Srp14, Bmf,
Pak6, Ccdc9b, Ivd, Gm14137, Chac1, Ino80, Nusap1, Oip5, Itpka, Tyro3, Mga, Ehd4, Capn3, Haus2, Lrrc57, Cdan1, Trp53bp1, Map1a, Ell3, Mfap1a, Ctdspl2, Mageb3, Spg11, Shf, ENSMUSG00000081219,
Gatm, Spata5l1, Coxfa4l3, Sema6d, Myef2, ENSMUSG00000087056, Fbn1, Cep152, Shc4, Blvra, Fahd2a, Morrbid, Tmem87b, Snrpb, Mrps26, 4930473A02Rik, Ubox5, Fastkd5, Adissp, Cenpb, Ap5s1, Mavs, Pank2, Rnf24, Smox,
5330413P13Rik, Slc23a2, Gm14051, Pcna, ENSMUSG00000087377, Cds2, Gpcpd1, Snx5, Mgme1, Zfp133-ps, Dtd1, Slc24a3, Xrn2, Napb, E130215H24Rik, Nsfl1c, Psmf1, Slc52a3, Csnk2a1, Sox12, Pdrg1, Plagl2, Pofut1, ENSMUSG00000079001, Dnmt3b,
ENSMUSG00000079000, Cdk5rap1, 1700003F12Rik, E2f1, Itch, Gss, ENSMUSG00000085010, Uqcc1, Cep250, Cpne1, Rbm12, Gm28036, Dlgap4, 4930405A21Rik, Ndrg3, Samhd1, Rbl1, Tgm2, Ppp1r16b, Top1, Lpin3, Chd6, Gm45447, Srsf6, Fitm2,
ENSMUSG00000053353, Tomm34, Rbpjl, Sys1, Gm14302, Gm20458, Dbndd2, Ctsa, Neurl2, Slc12a5, Cd40, Zfp663, ENSMUSG00000085274, Kcnb1, 1110018N20Rik, Rnf114, Gm11476, Ube2v1, Gm20431, Peds1, ENSMUSG00000085914, Ptpn1, Pard6b, Gm52960, Nfatc2,
Pfdn4, Gm16796, Mc3r, Rbm38, Zbp1, Rab22a, Ppp4r1l-ps, Npepl1, Atp5f1e, Psma7, Ss18l1, Gm17180, Mrgbp, Fndc11, Dnajc5, Zfp512b, Samd10, Mrps28, Tpd52, Lrrcc1, Ythdf3, Mtfr1, Gyg1, Tbl1xr1, Nceh1,
Pld1, Skil, Fxr1, Gm43077, Dcun1d1, ENSMUSG00000085655, Bbs7, Ankrd50, Plk4, Mfsd8, Abhd18, Gm2011, 6430590A07Rik, Larp1b, ENSMUSG00000103843, 4930577N17Rik, Elf2, Ndufc1, Gm30074, Cog6, Nhlrc3, Proser1, Rfxap, Spart, Pfn2,
Tsc22d2, Selenot, Erich6, Mir8120, Mfsd1, Schip1, ENSMUSG00000102677, Gm35584, Kpna4, Ppm1l, 6430573P05Rik, Trim2, ENSMUSG00000074513, Tmem154, Fbxw7, Glt28d2, Gm37240, ENSMUSG00000106508, Lrba, Gm37025, Dclk2, Mettl25b, Isg20l2, Crabp2, Iqgap3,
Smg5, Gm37584, Mtx1, Thbs3, Krtcap2, Trim46, Efna1, Atp8b2, Tpm3, Slc27a3, Ints3, Snapin, S100a16, Mrpl9, Oaz3, ENSMUSG00000085956, Gabpb2, Gm16740, Mindy1, Tars2, Rprd2, Vps45, Otud7b, Sf3b4, ENSMUSG00000097204,
Gm38227, Lix1l, Pias3, Bcl9, Chd1l, Gm43075, Wars2, Man1a2, Igsf3, Slc22a15, Trim33, Hipk1, Magi3, Lrig2, ENSMUSG00000105659, Slc16a1, Ppm1j, St7l, Capza1, Ddx20, Lrif1, Strip1, ENSMUSG00000078604, Ampd2, Amigo1,
Cyb561d1, Taf13, Clcc1, Eeig2, Prmt6, S1pr1, Gm9889, Cdc14a, Dbt, Ptbp2, F3, Gm43823, ENSMUSG00000057359, Mir760, ENSMUSG00000105057, Bcar3, Pde5a, Arln, 4933405D12Rik, Synpo2, Cyp2u1, ENSMUSG00000097761, Papss1, Npnt, Ppp3ca,
Ddit4l, Dnajb14, Gtf2b, Col24a1, Znhit6, Ccn1, ENSMUSG00000097183, Ctbs, Nexn, Usp33, Pigk, St6galnac3, Ankrd13c, Srsf11, Plag1, Chchd7, Sdcbp, Nsmaf, Rab2a, Chd7, Ndufaf6, Pdp1, 1700123M08Rik, Tmem64, Cpne3,
Nkain3, Fbxl4, Klhl32, Bach2, Lyrm2, Ankrd6, Ube2j1, 4933421O10Rik, Pm20d2, Pnrc1, Slc35a1, C9orf72, ENSMUSG00000084828, Smu1, B4galt1, Ubap2, Pigo, Atosb, Reck, Glipr2, Melk, Grhpr, Tomm5, Frmpd1, Exosc3,
Slc25a51, ENSMUSG00000088892, Nans, Coro2a, Tgfbr1, Erp44, Invs, Slc44a1, Fktn, Rad23b, Epb41l4b, ENSMUSG00000085654, Ptpn3, Snx30, Slc31a2, Col27a1, Tmem268, Tle1, C630043F03Rik, Dmac1, Ptprd, Ttc39b, Psip1, Rps6, Acer2,
Mllt3, Gm12631, Gm49890, Patj, Gm12681, Alg6, Jak1, Oma1, Acot11, Gm12899, Coa7, Gpx7, Osbpl9, Cdkn2c, Cmpk1, Gm24045, Faah, Gm12951, Mast2, Gpbp1l1, Tesk2, Zswim5, St3gal3, Elovl1, Rimkla,
Foxo6, Ctps1, Cited4, Exo5, Smap2, Ppt1, Ppie, Pabpc4, Bmp8a, Akirin1, Rragc, Gm12905, Fhl3, Dnali1, Snip1, Ago1, 5730409E04Rik, Phc2, Zfp362, Trim62, Rnf19b, 1700086P04Rik, ENSMUSG00000087575, Marcksl1, Tmem39b,
1700003M07Rik, Zcchc17, Snrnp40, Srsf4, Epb41, ENSMUSG00000070717, Taf12, Snora73a, Snhg3, Themis2, Ppp1r8, Stx12, Gm13033, Wdtc1, Tent5b, Rps6ka1, Zfp593, Pafah2, Stmn1, ENSMUSG00000092812, Man1c1, Srrm1, Nipal3, Grhl3, Pnrc2,
Lypla2, E2f2, Kdm1a, ENSMUSG00000085833, Eif4g3, Mul1, Capzb, Akr7a5, Slc66a1, Mrto4, Emc1, ENSMUSG00000094359, Rcc2, Atp13a2, Crocc, ENSMUSG00000048406, Plekhm2, Dnajc16, Tmem51, Tmem51os1, Tnfrsf1b, Zfp933, 2510039O18Rik, Agtrap, Mad2l2,
Fbxo44, Tardbp, Pex14, Kif1b, H6pd, Camta1, Dnajc11, Acot7, Smim1, Wrap73, Tprg1l, Gm20421, Ski, Prkcz, Fndc10, Mrpl20, Mxra8, Mxra8os, Acap3, Pusl1, B3galt6, Sdf4, 9430015G10Rik, Plekhn1, Noc2l
